Ehlers-Danlos Syndrome
Homo sapiens, DisGeNET, curated associations

UMLS: C0013720
Class: Disease or Syndrome

Associated genes (5):
- COL1A1 (collagen type I alpha 1 chain): score 0.60; GENOMICS_ENGLAND; 1 papers
- COL1A2 (collagen type I alpha 2 chain): score 0.40; GENOMICS_ENGLAND; 0 papers
- COL3A1 (collagen type III alpha 1 chain): score 0.40; CTD; 0 papers
- B3GALT6 (beta-1,3-galactosyltransferase 6): score 0.35; GENOMICS_ENGLAND; 0 papers
- SLC39A13 (solute carrier family 39 member 13): score 0.34; CTD; 1 papers
